Organism: Homo sapiens
Source: Orphanet rare diseases and associated genes

Associated genes (1):
- CDH3 (cadherin 3): disease-causing germline mutation(s), PMID:11544476 PMID:12445216 PMID:22140374

Disease: Hypotrichosis with juvenile macular degeneration
Hypotrichosis with juvenile macular degeneration (HJMD) is a very rare syndrome characterized by sparse and short hair from birth followed by progressive macular degeneration leading to blindness.
Identifier: ORPHA:1573
Parent terms: is a Ectodermal dysplasia syndrome; is a Rare disorder with progressive predominantly macular disorder as a major feature
